ring dermoid of cornea
Mus musculus, Alliance of Genome Resources disease annotations

A corneal disease characterized by annular limbal dermoids with corneal and conjunctival extension that has material basis in heterozygous mutation in the PITX2 gene on chromosome 4q25.

Identifier: DOID:0111548
Synonyms: bilateral, annular limbal dermoids with corneal and conjunctival extension; RDC; ring dermoid syndrome
Parent terms: is a autosomal dominant disease; is a corneal disease; is a dermoid cyst; is a conjunctival disease
Evidence codes: IEA electronic annotation

Associated genes (1):
- Pitx2 (paired-like homeodomain transcription factor 2): implicated via orthology, IEA based on PITX2 (Hsa)
